Organism: Homo sapiens
Source: CellMarker 2.0
Tissue: Undefined
Condition: normal

Marker genes (57):
- CD80 (CD80 molecule): company (PMID )
- FCGR3A (Fc gamma receptor IIIa): reported as CD16; company (PMID )
- TREM2 (triggering receptor expressed on myeloid cells 2): experiment (PMID 34117085)
- APOE (apolipoprotein E): experiment (PMID 34117085)
- CD200R1 (CD200 receptor 1): reported as CD200R; review (PMID 30070144)
- LILRB4 (leukocyte immunoglobulin like receptor B4): company (PMID )
- CD163 (CD163 molecule): company (PMID ); experiment (PMID 32079690, 34727172)
- 25F9: experiment (PMID 32614947)
- C1QB (complement C1q B chain): experiment (PMID 31921150)
- MARCO (macrophage receptor with collagenous structure): experiment (PMID 31209336)
- MRC1 (mannose receptor C-type 1): experiment (PMID 34117085)
- SIGLEC1 (sialic acid binding Ig like lectin 1): reported as CD169; company (PMID )
- CD68 (CD68 molecule): company (PMID ); experiment (PMID 22484020, 31921150, 32079690, 32690868, 33221324, 34618691, 34727172, 35314812, 35355981)
- LILRA5 (leukocyte immunoglobulin like receptor A5): reported as CD85; company (PMID )
- CCL2 (C-C motif chemokine ligand 2): review (PMID 30871996)
- FCER2 (Fc epsilon receptor II): reported as CD23; review (PMID 30070144)
- LGALS3 (galectin 3): company (PMID )
- FCGR2A (Fc gamma receptor IIa): reported as CD32; company (PMID )
- transglutaminase-2: review (PMID 30070144)
- TREM1 (triggering receptor expressed on myeloid cells 1): reported as CD354; company (PMID )
- LAMP2 (lysosome associated membrane protein 2): reported as CD107b; company (PMID )
- PTPRC (protein tyrosine phosphatase receptor type C): experiment (PMID 31209336)
- SPP1 (secreted phosphoprotein 1): experiment (PMID 34548323)
- ITGAM (integrin subunit alpha M): company (PMID )
- CD63 (CD63 molecule): company (PMID )
- CXCL9 (C-X-C motif chemokine ligand 9): company (PMID )
- TLR2 (toll like receptor 2): reported as CD282; company (PMID )
- SPI1 (Spi-1 proto-oncogene): experiment (PMID 31921150)
- GPNMB (glycoprotein nmb): company (PMID )
- TLR4 (toll like receptor 4): reported as CD284; company (PMID )
- CXCL11 (C-X-C motif chemokine ligand 11): company (PMID )
- CXCL2 (C-X-C motif chemokine ligand 2): company (PMID )
- HLA-DR: company (PMID )
- CD40 (CD40 molecule): company (PMID ); review (PMID 30871996)
- CSF1 (colony stimulating factor 1): review (PMID 30871996)
- CD14 (CD14 molecule): company (PMID ); experiment (PMID 31921150, 34727172)
- FAP (fibroblast activation protein alpha): experiment (PMID 33959121)
- FCGR1A (Fc gamma receptor Ia): reported as CD64; company (PMID )
- MHC Class II: company (PMID )
- CD4 (CD4 molecule): experiment (PMID 34727172)
- Macrophage galactose-type C-type lectin: experiment (PMID 15591125)
- FUT4 (fucosyltransferase 4): reported as CD15; company (PMID )
- CD86 (CD86 molecule): company (PMID )
- C1QC (complement C1q C chain): experiment (PMID 34548323)
- Pp65: experiment (PMID 32690868)
- ITGAX (integrin subunit alpha X): company (PMID )
- F4/80: company (PMID )
- CXCL10 (C-X-C motif chemokine ligand 10): company (PMID )
- HLA-DRA (major histocompatibility complex, class II, DR alpha): experiment (PMID 31209336)
- ITGAL (integrin subunit alpha L): company (PMID )
- CCR2 (C-C motif chemokine receptor 2): review (PMID 30871996)
- CCR5 (C-C motif chemokine receptor 5): reported as CD195; company (PMID )
- CSF1R (colony stimulating factor 1 receptor): reported as CD115; company (PMID ); experiment (PMID 31921150); review (PMID 30871996)
- TNFSF18 (TNF superfamily member 18): reported as GITRL; company (PMID )
- ENG (endoglin): company (PMID )
- MHCII: experiment (PMID 34450180)
- CD33 (CD33 molecule): company (PMID )

Cell type: Macrophage, Undefined
Cell Ontology: CL:0000235
Papers: Macrophage galactose-type C-type lectins as novel markers for alternatively activated macrophages elicited by parasitic infections and allergic airway inflammation. Journal of leukocyte biology 2004 (PMID 15591125) | Clinical, surgical, and histopathologic outcomes following failed medical abortion. International journal of gynaecology and obstetrics: the official organ of the 2012 (PMID 22484020) | The Role of Metabolic Remodeling in Macrophage Polarization and Its Effect on Skeletal Muscle Regeneration. Antioxidants & redox signaling 2019 (PMID 30070144) | Tumor-specific macrophage targeting through recognition of retinoid X receptor beta. Journal of controlled release : official journal of the Controlled Release 2019 (PMID 30871996) | A cellular census of human lungs identifies novel cell states in health and in asthma. Nature medicine 2019 (PMID 31209336) | Meta-Analysis of in vitro-Differentiated Macrophages Identifies Transcriptomic Signatures That Classify Disease Macrophages in vivo. Frontiers in immunology 2020 (PMID 31921150) | Immune cell constitution in the tumor microenvironment predicts the outcome in diffuse large B-cell lymphoma. Haematologica 2020 (PMID 32079690) | Single-cell analyses and machine learning define hematopoietic progenitor and HSC-like cells derived from human PSCs. Blood 2020 (PMID 32614947)
